# nuclear export signal receptor activity (GO:0005049)

Organism: Mus musculus
Source: miEAA, GO Annotations indirect mature

microRNAs (64):
mmu-let-7a-5p mmu-let-7b-5p mmu-let-7c-5p mmu-let-7d-5p mmu-let-7e-5p mmu-let-7f-5p mmu-let-7g-5p mmu-let-7i-5p mmu-miR-1194 mmu-miR-1195 mmu-miR-1199-5p mmu-miR-122-5p mmu-miR-128-3p mmu-miR-129-5p mmu-miR-139-5p mmu-miR-140-5p mmu-miR-185-5p mmu-miR-1896 mmu-miR-1928 mmu-miR-1929-5p mmu-miR-1961 mmu-miR-1964-5p mmu-miR-221-3p mmu-miR-222-3p mmu-miR-24-3p
mmu-miR-27a-3p mmu-miR-27b-3p mmu-miR-3060-3p mmu-miR-3082-5p mmu-miR-3089-5p mmu-miR-3105-5p mmu-miR-3106-5p mmu-miR-340-5p mmu-miR-344d-3p mmu-miR-344e-3p mmu-miR-3473a mmu-miR-3473b mmu-miR-3475-3p mmu-miR-369-3p mmu-miR-374b-5p mmu-miR-376c-3p mmu-miR-382-5p mmu-miR-3961 mmu-miR-410-3p mmu-miR-511-3p mmu-miR-5114 mmu-miR-5133 mmu-miR-5135 mmu-miR-546 mmu-miR-582-5p
mmu-miR-665-3p mmu-miR-671-5p mmu-miR-706 mmu-miR-712-5p mmu-miR-713 mmu-miR-741-3p mmu-miR-743b-5p mmu-miR-760-5p mmu-miR-762 mmu-miR-804 mmu-miR-876-3p mmu-miR-876-5p mmu-miR-882 mmu-miR-98-5p
